Organism: Homo sapiens
Source: Enrichr library ARCHS4 Kinases Coexp
Set type: genes whose expression correlates most with the named gene across public RNA-seq samples
Resource: http://amp.pharm.mssm.edu/archs4

Genes (299):
ABL1, ACIN1, ACSL4, ACTN1, ACTN4, ACTR2, ADAM9, ADIPOR2, AFG3L2, AGFG1, AHCTF1, AKT1, ALAS1, ANKRD52, ANLN, ANP32A, APH1A, ASXL1, ASXL2, ATP11B, ATP13A3, ATP2A2, ATXN1L, ATXN2L, ATXN7L3,
B4GALT5, BCAR3, BIVM-ERCC5, BLTP2, BTBD18, CAB39, CALR, CANX, CAPN2, CAPRIN1, CARM1, CAST, CCAR2, CHD4, CHD8, CIZ1, CKAP5, CLIC4, CLTC, CLUH, CMTR1, CNOT1, COPA, CPSF7, CREBL2,
CTAGE7P, CTNNA1, DAZAP1, DDB1, DDX21, DDX3X, DDX42, DHX38, DHX9, DIAPH1, DIXDC1, DLST, DUSP5, ECPAS, EEF2, EIF3A, EIF3B, EIF4B, EIF4G1, EIF4H, EIF5, ELP1, ESYT2, ETF1, EXT1,
FAM168B, FAM199X, FBXW2, FLII, FLNA, FLNB, FOSL2, FUBP3, GALNT2, GANAB, GATAD2A, GCN1, GLYR1, GNA13, GNB1, GSPT1, HDGF, HDLBP, HECTD1, HIRA, HK1, HK2, HNRNPA3, HNRNPAB, HNRNPL,
HNRNPU, HNRNPUL1, HNRNPUL2, HNRNPUL2-BSCL2, HSP90B1, HUWE1, HYOU1, ICE1, IGF2R, ILF3, ILRUN, INCENP, INPPL1, IPO5, IPO7, IQGAP1, ISY1-RAB43, ITGB1, KCTD9, KDM1A, KDM3B, KDM5C, KHNYN, KHSRP, KIF13A,
KIF2C, KIF4A, KIFC1, KLF4P1, KPNB1, LAMC1, LAMP1, LARP1, LASP1, LDB1, LMNB1, LMNB2, LRRC59, MAP2K1, MAPKAP1, MAPKAPK2, MCL1, MFN2, MID2, MLEC, MOGS, MPRIP, MSN, MTA2, MTFR1,
MTMR3, MTOR, MTPN, MYH9, MYO1E, MYO9B, MYOF, NAA50, NACC1, NCAPD2, NCAPG2, NDST1, NEMP1, NFE2L1, NIBAN2, NOMO1, NOP14, NOP9, NOTCH2, NSD2, NSUN2, NUFIP2, NUP153, NUP188, NUP205,
OSBP, P4HB, PABPC1, PABPC4, PALM2AKAP2, PATL1, PBX2, PDCD6IP, PDS5A, PES1, PGAP6, PHF19, PI4K2B, PICALM, PIP5K1A, PKM, PLCB3, POLG, POM121, PPIF, PPP4R2, PPP6R1, PPTC7, PRKDC, PRPF19,
PRPF8, PRRC2A, PSMD2, PSMD3, PSME4, PTBP1, PTPN11, PTPN12, RAB35, RAB3GAP1, RAD23B, RALGAPB, RAPGEF1, RBM12, RCC2, RCOR1, RNF145, RNF169, SEC24A, SEC24C, SEC61A1, SENP3, SEPTIN9, SERBP1, SFPQ,
SH3BP5L, SLC39A7, SLC44A3, SLC4A2, SLC6A6, SLC7A1, SLK, SMARCC1, SMARCD1, SMC1A, SMC4, SMG5, SND1, SNRNP200, SNX9, SP1, SP3, SPAG5, SPINDOC, SRF, SRSF1, SSRP1, STK24, STRN, SUPT6H,
SZRD1, TAF15, TFDP1, TLN1, TM9SF3, TNFRSF10B, TNIP1, TNPO1, TPD52L2, TPM4, TPX2, TRAF7, TRAPPC10, TRIM25, TRIM28, TRIP10, TRIP12, TSLIG3A, TUBB6, U2AF2, UAP1, UBE2E1, UBE2Z, UBE3C, UBFD1,
UBP1, UBQLN1, UBR4, UBR5, UBTF, UGGT1, UHMK1, UPF1, USP19, USP48, USP7, VARS1, VCP, WDR1, XPO7, XPOT, YAP1, YBX1, YKT6, YME1L1, ZC3H11A, ZDHHC5, ZDHHC7, ZFP91

Gene set: OXSR1 human kinase ARCHS4 coexpression
